cardiac chamber formation
Gallus gallus, Gene Ontology annotations

The developmental process pertaining to the initial formation of a cardiac chamber from unspecified parts. A cardiac chamber is an enclosed cavity within the heart.

Identifier: GO:0003207
Synonyms: heart chamber formation
Parent terms: is a anatomical structure formation involved in morphogenesis; part of cardiac chamber morphogenesis
Child terms with annotated genes: cardiac atrium formation (1); cardiac ventricle formation (3)
Aspect: biological process
Evidence codes: IEA electronic annotation

Genes annotated directly (1):
- NOTCH1 (notch 1): involved in, IEA

Further genes annotated to more specific terms (4):
BMP2, TBX5, HAND2, HAND1
